Organism: Caenorhabditis elegans
Source: Gene Ontology annotations
Aspect: biological process
Evidence codes: IMP mutant phenotype

Genes annotated directly (1):
- lim-7 (LIM/homeobox protein lim-7): involved in, IMP PMID:19116151

GO term: head morphogenesis
The process in which the anatomical structures of the head are generated and organized. The head is the anterior-most division of the body.
Identifier: GO:0060323
Parent terms: is a anatomical structure morphogenesis; part of body morphogenesis; part of head development
